# C6orf201

Organism: Homo sapiens
Source: miEAA, miRTarBase mature

microRNAs (5):
- hsa-miR-205-5p
- hsa-miR-335-5p
- hsa-miR-4781-3p
- hsa-miR-554
- hsa-miR-6505-5p
